Simian rotavirus A/SA11-H96: curated Gene Ontology annotations
Source: UniProt-GOA
Evidence codes: EXP inferred from experiment; IDA direct assay; IPI physical interaction

T=13 icosahedral viral capsid (cellular component, GO:0039621)
- A2T3P5 (Outer capsid glycoprotein VP7): located in, IDA PMID:19036817

T=2 icosahedral viral capsid (cellular component, GO:0039616)
- A2T3R5 (Inner capsid protein VP2): located in, IDA PMID:19036817

host cell cytoplasm (cellular component, GO:0030430)
- A2T3Q9 (Non-structural protein 5): located in, EXP PMID:14993647; located in, EXP PMID:17182692; located in, EXP PMID:11884570

viral inner capsid (cellular component, GO:0039625)
- A2T3R5: located in, IDA PMID:19036817

viral outer capsid (cellular component, GO:0039624)
- A2T3P5: located in, IDA PMID:19036817

phosphoric diester hydrolase activity (molecular function, GO:0008081)
- A2T3S5 (Protein VP3): enables, IDA PMID:23878220

protein binding (molecular function, GO:0005515)
- A2T3M4 (Non-structural protein 1): enables, IPI with UniProtKB:P13481 PMID:23576507; enables, IPI with UniProtKB:Q7Z434 PMID:24643253

RNA 5'-cap (guanine-N7)-methylation (biological process, GO:0106005)
- A2T3S5: involved in, IDA PMID:10603323

receptor-mediated virion attachment to host cell (biological process, GO:0046813)
- A2T3P5: involved in, IDA PMID:9144247

viral budding from endoplasmic reticulum membrane (biological process, GO:0046762)
- A2T3Q0 (Non-structural glycoprotein 4): involved in, IDA PMID:15596814
